# Ramer Ladda syndrome

Organism: Homo sapiens
Source: DisGeNET, all sources
Class: Disease or Syndrome

Score 0.1 to 0.3 (10):
FGFR2, FGF9, FGFR1, POR, TBX15, WNT7A, GDF5, PTDSS1, DONSON, CYP26B1

UMLS: C2930865
